# ZNF574 (zinc finger protein 574)

Organism: Homo sapiens
Source: ChEA3, Enrichr query co-occurrence library
Content: the 300 genes that most often appear with the factor in gene lists submitted for enrichment analysis

Co-occurring genes (296):
LRIG1 BHLHE40 POLR1B MRPS12 SRCAP HOOK2 JUNB AURKB DDR2 TRIM28 NCOA3 PKN1 POLR1G IRF2BP1 THOC6 FASN EPRS1 EGR1 WDR74 ABCB1 FEM1C EEF2 MLF2 MED26 SETD1A
MYC PPRC1 ELL SF3A2 PXDN NOL6 FANCA SLC1A5 XRCC3 HMGA1 DDOST MCM5 IRS2 POLR2E VARS1 MRTFA CNOT3 RNASEH2A NAPSA LMNA PRMT1 H2AX PTPRA MRPL41 ETF1
NUP62 GNPDA1 CTDP1 MAP1S DAZAP1 CLUH PNKP FARSA MRPS7 RALY DHX15 HCFC1 XAB2 FZR1 TCF7L1 DDX54 UBTF MYBBP1A USP36 HOOK1 CHEK2 ZC3H4 MRPL4 TRIR MCM7
RUVBL2 CIC DDX21 KHSRP ARHGDIA CHAF1A INCENP NEURL1 CCDC86 POLRMT TBL3 CDC25B PSMA7 RPS9 PHF12 CHERP RRP12 AHNAK NUDC DDX41 NOC4L U2AF2 POLR2A PPP2R1A ISOC2
MEPCE RRP9 CPSF1 TFAP4 PDPK1 DNPEP MCM3 NOP2 RPS5 ZBTB7A TBCD DDIT4 ZYX PUF60 PRRC2A ITM2C PSMC5 CHTF18 ACOD1 IMPDH2 HHAT GRWD1 SCAF1 EIF3G CTDSP2
INTS1 JUN ZNF787 NCOR2 KLF16 RRS1 TRAF3 NOP53 ERCC2 DHX30 BRCA1 PKMYT1 NR5A1 DTL PRKCSH YTHDF2 LONP1 EDF1 POLD1 MKNK2 INTS5 UPF1 TRAIP PRPF19 TOMM40
ILF3 RARA TAF6 POLR1A TRMT61A MCL1 HSPB1 CDT1 GADD45B DHX8 PRPF31 ALDOA ELAVL1 NOP56 ACTB DNAJB1 LSM7 TONSL RANGAP1 TRIM8 PKM UBAP2L CDCA8 PAK4 PRR12
SMIM29 ZFP36L2 RBM14 FEN1 DNPH1 ZC3H18 SRRT SYMPK RING1 SMG5 XRCC2 LTBP4 FBL MAZ ATRIP NFIC GARS1 COPE DPYSL2 MNT FOS POLR2D GDF15 EPHA2 PRNP
SUPT5H HNRNPM COLEC11 RAVER1 SUPT6H RNASEH2C PTBP1 AHCY DHX9 AMBRA1 SDC4 CHD4 GATAD2A PPAN NLE1 RNF126 SRMS NR2F6 IER2 TNPO2 MED16 CSNK1G2 PPIF KATNB1 RBCK1
PIGU MELTF THAP11 SLC7A5 PNN PNISR SFPQ KEAP1 PES1 TELO2 NCDN HMGB2 EHD1 PPP1R15A FOSB MIDN CIAO3 DRAP1 TAF6L ZNF579 PPP1R8 FOSL2 HNRNPL MCM4 SPPL2B
HNRNPU POLR2I SH3BP1 INPPL1 CDC20 POLR2L NOB1 ATP5F1D WRAP53 NUFIP2 GPS1 TIMM44 STAT5A TUBB2A TUBB4B FSCN1 SAE1 TLNRD1 JPH3 EIF4EBP1 FKBP8 SMARCA4 SIRT1 RPS15 JUP
TICRR CCL13 FADD PEX10 DEDD2 CNOT1 APRT CARM1 SCAF4 CDKN1A EHMT1 MARCKSL1 REXO2 LRWD1 PHB2 XPO6 MED9 NDUFB7 DCAF15 BYSL ACAA1
